glucose-6-phosphate dehydrogenase activity
Macaca mulatta, Gene Ontology annotations

Catalysis of the reaction: D-glucose 6-phosphate + NADP+ = D-glucono-1,5-lactone 6-phosphate + NADPH + H+.

Identifier: GO:0004345
Synonyms: 6-phosphoglucose dehydrogenase activity; D-glucose 6-phosphate dehydrogenase activity; G6PDH; glucose 6-phosphate dehydrogenase (NADP) activity; glucose-6-phosphate 1-dehydrogenase activity; NADP-dependent glucose 6-phosphate dehydrogenase activity
Parent terms: is a oxidoreductase activity, acting on the CH-OH group of donors, NAD or NADP as acceptor
Aspect: molecular function
Evidence codes: IBA biological aspect of ancestor; IEA electronic annotation

Genes annotated directly (2):
- G6PD (glucose-6-phosphate dehydrogenase): enables, IBA; IEA
- H6PD (hexose-6-phosphate dehydrogenase/glucose 1-dehydrogenase): enables, IEA; IBA
